# nexin complex

Organism: Homo sapiens
Source: Harmonizome dataset COMPARTMENTS Text-mining Protein Localization Evidence Scores
Set type: cellular component
Association: protein-cellular component associations from automated text-mining of biomedical literature
Measurement: association by text-mining

A protein complex found in the axoneme of eukaryotic cilia and flagella. It forms interconnections between the microtubule outer doublets that surround the inner central pair of microtubules. (Gene Ontology, GO_0005931)

Genes (71):
- SNX1 (sorting nexin 1)
- SNX2 (sorting nexin 2)
- SERPINE2 (serpin family E member 2)
- SNX6 (sorting nexin 6)
- ANXA7 (annexin A7)
- SNX5 (sorting nexin 5)
- VPS29 (VPS29 retromer complex component)
- SNX4 (sorting nexin 4)
- SNX9 (sorting nexin 9)
- SNX10 (sorting nexin 10)
- SNX3 (sorting nexin 3)
- SNX27 (sorting nexin 27)
- VPS35 (VPS35 retromer complex component)
- SNX14 (sorting nexin 14)
- SNX16 (sorting nexin 16)
- SNX15 (sorting nexin 15)
- SNX8 (sorting nexin 8)
- SNX22 (sorting nexin 22)
- SNX21 (sorting nexin family member 21)
- IGF2R (insulin like growth factor 2 receptor)
- SNX11 (sorting nexin 11)
- AMPH (amphiphysin)
- SNX13 (sorting nexin 13)
- SNX17 (sorting nexin 17)
- SNX12 (sorting nexin 12)
- SNX25 (sorting nexin 25)
- TBC1D5 (TBC1 domain family member 5)
- TMEM131 (transmembrane protein 131)
- DENND5A (DENN domain containing 5A)
- SNX31 (sorting nexin 31)
- SNX19 (sorting nexin 19)
- SNX33 (sorting nexin 33)
- PXK (PX domain containing serine/threonine kinase like)
- ARFIP2 (ARF interacting protein 2)
- PACSIN3 (protein kinase C and casein kinase substrate in neurons 3)
- EEA1 (early endosome antigen 1)
- KCNJ9 (potassium inwardly rectifying channel subfamily J member 9)
- NISCH (nischarin)
- WWC1 (WW and C2 domain containing 1)
- GOLGA5 (golgin A5)
- SGK3 (serum/glucocorticoid regulated kinase family member 3)
- STX17 (syntaxin 17)
- SERPINB1 (serpin family B member 1)
- PIGR (polymeric immunoglobulin receptor)
- NT5C (5', 3'-nucleotidase, cytosolic)
- DSCAM (DS cell adhesion molecule)
- PIGA (phosphatidylinositol glycan anchor biosynthesis class A)
- GRIN2C (glutamate ionotropic receptor NMDA type subunit 2C)
- WASH7P (WASP family homolog 7, pseudogene)
- WASH6P (WASP family homolog 6, pseudogene)
- WASHC1 (WASH complex subunit 1)
- LEPR (leptin receptor)
- STX5 (syntaxin 5)
- DOCK1 (dedicator of cytokinesis 1)
- BDP1 (BDP1 general transcription factor IIIB subunit)
- KCNA4 (potassium voltage-gated channel subfamily A member 4)
- SERPINC1 (serpin family C member 1)
- PKD1P6 (polycystin 1, transient receptor potential channel interacting pseudogene 6)
- APPL1 (adaptor protein, phosphotyrosine interacting with PH domain and leucine zipper 1)
- APP (amyloid beta precursor protein)
- SH3GL2 (SH3 domain containing GRB2 like 2, endophilin A1)
- TFRC (transferrin receptor)
- SORT1 (sortilin 1)
- CDC25A (cell division cycle 25A)
- MARK2 (microtubule affinity regulating kinase 2)
- KCNJ2 (potassium inwardly rectifying channel subfamily J member 2)
- VLDLR (very low density lipoprotein receptor)
- PEX14 (peroxisomal biogenesis factor 14)
- DCTN1 (dynactin subunit 1)
- ISL1 (ISL LIM homeobox 1)
- PIK3C3 (phosphatidylinositol 3-kinase catalytic subunit type 3)
